# phosphomevalonate kinase activity

Organism: Caenorhabditis elegans
Source: Gene Ontology annotations
Aspect: molecular function
Evidence codes: IBA biological aspect of ancestor; IEA electronic annotation

Catalysis of the reaction: (R)-5-phosphomevalonate + ATP = (R)-5-diphosphomevalonate + ADP + H+.

Genes annotated directly (1):
- F32D8.13 (Phosphomevalonate kinase): enables, IEA; IBA

Identifier: GO:0004631
Parent terms: is a kinase activity; is a phosphotransferase activity, phosphate group as acceptor
